# purine ribonucleoside monophosphate biosynthetic process (GO:0009168)

Organism: Mus musculus
Source: miEAA, GO Annotations indirect mature

microRNAs (1):
- mmu-miR-124-3p
